Organism: Homo sapiens
Source: Gene Ontology annotations (part 8 of 12)
Aspect: cellular component
Further genes annotated only to more specific terms: 1052
Evidence codes: EXP inferred from experiment; HDA high-throughput direct assay; IBA biological aspect of ancestor; IC inferred by curator; IDA direct assay; IEA electronic annotation; IGI genetic interaction; IMP mutant phenotype; IPI physical interaction; ISO sequence orthology; ISS sequence or structural similarity; NAS non-traceable author statement; TAS traceable author statement

Genes annotated directly, continued:
- DCUN1D3: is active in, IBA | located in, EXP PMID:18823379; IMP PMID:26906416; IEA
- HDAC11: located in, IDA PMID:11948178; IEA
- MACROD1: located in, IDA PMID:23474712; IEA
- STAT3: is active in, IDA PMID:12743296; IDA PMID:15653507; IDA PMID:16285960; IDA PMID:17344214; 7 more | located in, IDA PMID:12444102; IDA PMID:17324931; IDA PMID:17360477; IDA PMID:18234692; 7 more
- FAM53B: is active in, IBA | located in, IDA PMID:25183871; IEA
- KEAP1: located in, EXP PMID:15657435; IEA
- TSHZ3: is active in, IBA | located in, IDA PMID:19343227; IEA
- CREBBP: located in, IC PMID:12169688; IDA PMID:12929931; EXP PMID:15023334; EXP PMID:15488321; 3 more
- SYCP3: located in, IDA (part of spermatocyte) PMID:22899867; ISS; IEA
- PSEN1: located in, IMP PMID:10508860; IEA
- SFRP4: located in, IDA PMID:18938133
- EXOSC1: located in, IDA PMID:20531386; IEA
- FOXJ2: is active in, IBA | located in, IC PMID:10777590; IDA (part of embryonic blood vessel endothelial progenitor cell) PMID:24792364; IEA
- DNPH1: is active in, IBA | located in, IDA PMID:9271375; ISS; IEA
- AKAP3: located in, HDA (part of sperm) PMID:21630459
- ILRUN: is active in, IBA | located in, IDA PMID:29802199; IEA
- SMC6: is active in, IDA PMID:28095508; IBA | located in, IDA PMID:11408570; EXP PMID:25931565; EXP PMID:35263599; EXP PMID:35914008; 1 more
- DPPA3: is active in, IBA | located in, IDA PMID:21421998; IEA
- PABPN1: is active in, IBA | located in, EXP PMID:10688363; EXP PMID:11001936; EXP PMID:14663186; IDA PMID:19364924; 3 more
- YBX2: is active in, IBA | located in, TAS PMID:10100484; IEA
- AGAP3: is active in, IBA | located in, ISO
- MPO: is active in, IDA PMID:25066128 | located in, HDA (part of sperm) PMID:21630459; TAS PMID:2829220; IEA
- TAF4B (TATA-box binding protein associated factor 4b): located in, EXP PMID:11567023; EXP PMID:16088961; IEA
- TLE5 (TLE family member 5, transcriptional modulator): located in, IDA (existence overlaps negative regulation of anoikis) PMID:22952044; IEA
- RPAP2: is active in, IBA | located in, IDA PMID:22137580; IEA
- ATOSB: located in, IDA; ISS; IEA
- FOXR1: is active in, IBA | located in, IDA PMID:34723967; IEA
- LIMD2 (LIM domain containing 2): located in, EXP PMID:24590809; IEA
- RBBP5 (RB binding protein 5, histone lysine methyltransferase complex subunit): located in, IDA PMID:15199122; EXP PMID:17355966; IDA PMID:17500065; IEA
- ARL4A: located in, IDA PMID:10980193; IEA
- STARD9: is active in, IBA | located in, IDA PMID:22153075; IEA
- NR1D1: is active in, IBA | located in, TAS PMID:8622974; ISS; IEA
- FOLR1: part of, IDA PMID:23243496
- CPNE7: located in, IDA PMID:21087455; IEA
- RACGAP1: is active in, IBA | located in, IDA; IDA PMID:11085985; IDA PMID:11782313; IDA PMID:16103226; 2 more
- CENPH: is active in, IBA | located in, IDA PMID:11092768; NAS PMID:36085283; IEA
- SLC52A3 (solute carrier family 52 member 3): located in, IDA PMID:29428966
- HSP90AA1: is active in, IBA | located in, HDA (part of sperm) PMID:21630459; ISS; IEA
- ING1: is active in, IBA | located in, NAS PMID:10866301; NAS PMID:28554894; IEA
- HDAC2: located in, IDA PMID:18347167; IDA PMID:20523938; IDA PMID:24970816; NAS PMID:28554894; 3 more
- CENPF (centromere protein F): is active in, IBA | located in, IDA PMID:15494374; IDA PMID:7542657; IDA PMID:7642639; IDA PMID:7651420; 1 more
- HDAC9: located in, IDA PMID:12590135; IDA PMID:20188095; IEA
- TIA1: located in, EXP PMID:10613902; EXP PMID:15371533; EXP PMID:17984221; IDA PMID:18164289; 2 more
- RECQL5: is active in, IBA | located in, IDA PMID:22013166; EXP PMID:23180761; IEA
- FBXO5: is active in, IBA | located in, IDA PMID:11988738; IEA
- POLR3K: located in, NAS PMID:33558764; IEA
- AZGP1: located in, HDA (part of sperm) PMID:21630459
- TULP3: located in, NAS PMID:11375483; IDA PMID:20889716; IEA
- RUNX1: is active in, IBA | located in, IDA PMID:7862156; TAS PMID:9199349; IEA
- FBXO3: is active in, IDA PMID:18809579 | located in, IEA
- COXFA4L3: located in, IDA PMID:12209954
- S100A13: located in, IDA PMID:12118070; IDA PMID:15033494
- ANP32A: is active in, IBA | located in, IDA PMID:11555662; IDA PMID:11729309; EXP PMID:11830591; EXP PMID:18180367; 1 more
- INPP4A (inositol polyphosphate-4-phosphatase type I A): located in, IDA PMID:30071275; IEA
- ZNF652 (zinc finger protein 652): is active in, IDA PMID:18456661; IBA | located in, IEA
- NPM2: located in, IDA PMID:12714744; IEA
- STRADA (STE20 related adaptor alpha): located in, IDA PMID:12805220; EXP PMID:14517248; IEA
- GTF2F1: located in, IMP PMID:15723517; IEA
- CENPE (centromere protein E): located in, IMP PMID:9763420
- CCNE1: is active in, IBA | located in, IDA PMID:16109376; IDA PMID:19942931; IEA
- RDH14: located in, HDA (part of sperm) PMID:21630459
- ZNF800: is active in, IDA PMID:37883554 | located in, IEA
- RNF114: located in, EXP PMID:23645206; IEA
- SMARCA2: is active in, IBA | located in, EXP PMID:11259672; IDA PMID:17984088; IDA PMID:25593309; IEA
- CIDEA: located in, ISS; IEA; ISS PMID:17080483
- YWHAZ: located in, HDA (part of sperm) PMID:21630459; IDA PMID:31906564; IEA
- TFDP2: is active in, IBA | located in, NAS PMID:23842645; IEA
- KANK1 (KN motif and ankyrin repeat domains 1): located in, EXP PMID:16968744; IDA PMID:16968744; EXP PMID:25961457; IEA
- ZWINT: located in, EXP PMID:38459128; IEA
- NECAB3: located in, NAS PMID:10833507
- CALR: located in, HDA (part of sperm) PMID:21630459; IDA PMID:8107809
- ETV7: is active in, IBA | located in, TAS PMID:10828014; IEA
- BHLHE40: is active in, IBA | located in, EXP PMID:11278694; IDA PMID:12624110; EXP PMID:21829689; IDA PMID:28797635; 2 more
- DDIT3: located in, IDA PMID:29083303; IDA PMID:11478948; IDA (existence overlaps response to endoplasmic reticulum stress) PMID:15322075; NAS PMID:20102225; 7 more
- SNRNP70 (small nuclear ribonucleoprotein U1 subunit 70): located in, IDA PMID:18559850; IDA PMID:21113136; NAS PMID:21113136
- TAF5L: located in, IDA PMID:11564863; IEA
- MED28: located in, IDA PMID:24882805; IEA
- CCNL2: is active in, IBA | located in, IDA PMID:17494991
- FOXC2: is active in, IBA | located in, IDA PMID:11562355; IDA PMID:16081467; EXP PMID:28179430; IC PMID:9169153; 1 more
- WHR1: is active in, IBA | located in, EXP PMID:32531245; IDA PMID:32531245; EXP PMID:32531246; IDA PMID:38252411; 3 more
- ADRA1B: located in, IDA PMID:22120526
- LANCL2 (LanC like glutathione S-transferase 2): is active in, IBA | located in, IDA PMID:12566319; HDA (part of sperm) PMID:21630459; IEA
- SNW1: located in, EXP PMID:11991638; EXP PMID:12840015; IDA PMID:15878163; IDA PMID:18794151; 4 more
- HIC2: located in, IDA PMID:11554746; IEA
- H2BC12L: is active in, IBA | located in, IDA PMID:16319397; HDA (part of sperm) PMID:21630459; IEA
- ARID1A (AT-rich interaction domain 1A): located in, TAS PMID:12200431; EXP PMID:26614907; IEA
- NPAS2: located in, IDA PMID:14645221; IEA
- GCNA: is active in, IBA | located in, IDA PMID:27718356; IEA
- CHAMP1: located in, IDA PMID:21063390; IEA
- RPP25 (ribonuclease P/MRP subunit p25): located in, NAS PMID:30454648
- MED7: located in, IDA PMID:24882805; IEA
- NMD3: is active in, IBA | located in, EXP PMID:12724356; EXP PMID:12773398; IEA
- TXN: is active in, IBA | located in, EXP PMID:11118054; IDA PMID:9108029; IEA
- MED25 (mediator complex subunit 25): located in, IDA PMID:24882805; IEA
- GATA4: is active in, IDA PMID:21220346; IBA | located in, NAS PMID:12845333; IDA PMID:24000169; IDA PMID:9566909; IEA
- NRL: is active in, IBA | located in, IDA PMID:11477108; IDA PMID:17335001; TAS PMID:8939891; IEA
- XPO7 (exportin 7): located in, EXP PMID:11024021; IDA PMID:11071879; IEA
- CACNA1A: located in, IDA PMID:16595610
- EDF1: is active in, IBA | located in, IDA PMID:10567391; IMP PMID:10567391; NAS PMID:8164657; IEA
- ISY1: located in, EXP PMID:11991638; EXP PMID:25599396; IDA PMID:29301961; IEA
- CREBL2: is active in, IBA | located in, TAS PMID:9693048; ISS; IEA
- KIF20B: is active in, IBA | located in, IDA PMID:12740395; IDA PMID:17409436; IEA
- IER3: is active in, IBA | located in, IDA PMID:20467439; IEA
- SWAP70: is active in, IBA | located in, EXP PMID:10681448; IEA
- BAZ2A: is active in, IBA | located in, IDA PMID:25593309
- INPP5K: located in, IDA PMID:18774950
- DSCC1: located in, NAS PMID:38669181; IEA
- ATF7IP: is active in, IBA | located in, IDA PMID:12665582; EXP PMID:19106100; IMP PMID:27732843; IEA
- CSTF3 (cleavage stimulation factor subunit 3): located in, TAS PMID:7984242; IEA
- S100A1: located in, IDA PMID:12118070
- SMARCE1: located in, IDA; EXP PMID:12192000; IEA
- FOXE3: is active in, IBA | located in, IDA PMID:25504734; IEA
- MCM5: is active in, IBA | located in, IDA PMID:22474384; TAS PMID:8751386; IEA
- FIRRM: located in, IDA PMID:34260926; IEA
- PAPSS2: is active in, IDA PMID:22242175 | located in, IGI with PAPSS1 PMID:10657990
- ALKBH2: located in, EXP PMID:12486230; EXP PMID:12594517; IDA PMID:19736315; IEA
- NLRP1: is active in, IBA | located in, IDA PMID:17164409; EXP PMID:35618833; IEA
- FOXH1: located in, IDA PMID:16120611; IC PMID:9702198; IEA
- SEMG2: located in, HDA (part of sperm) PMID:21630459
- DAXX: is active in, IDA PMID:15572661; IBA | located in, IMP PMID:10698492; IDA PMID:15878163; IDA PMID:15983381; IDA PMID:17081986; 2 more
- SVIL (supervillin): located in, IDA PMID:12711699; IEA
- CRY2: is active in, IBA | located in, EXP PMID:22798407; ISS; IEA
- PMS1 (PMS1 homolog 1, mismatch repair system component): is active in, IBA | located in, IDA PMID:26300262; TAS PMID:8072530; IEA
- IGFBP3: located in, EXP PMID:10874028; IDA PMID:17434920; EXP PMID:19556345; IEA
- SMG5: located in, IDA PMID:14636577; IEA
- BLOC1S2: located in, IDA PMID:18329849
- PDZD2: located in, IEA; ISS PMID:12671685
- BTK: located in, EXP PMID:11016936; TAS PMID:19290921; IEA
- GMEB2: is active in, IBA | located in, TAS PMID:10523663; IEA
- ZFHX2: is active in, IBA | located in, IDA PMID:29253101; IEA
- RAX (retina and anterior neural fold homeobox): is active in, IDA PMID:10625658; IBA | located in, IEA
- FAM110A: located in, IDA PMID:34080749; IEA
- ABHD14B: located in, EXP PMID:11053859; IDA PMID:14672934; EXP PMID:31478652; IEA
- FHIT: located in, EXP PMID:15313915; IEA
- NEIL3: is active in, IBA | located in, IDA PMID:12433996; IEA
- SUPT4H1: is active in, IDA PMID:10075709 | located in, IDA PMID:9450929; IEA
- RPS13: located in, IDA PMID:17881366
- JAK2: located in, IDA PMID:10502458; IDA PMID:19783980; IEA
- GNA13: located in, IDA (part of spermatid) PMID:18703424; IEA
- GTPBP4: located in, IDA PMID:17210637; HDA (part of sperm) PMID:21630459
- ELAC2: located in, IDA PMID:21593607; IEA
- TRIM7 (tripartite motif containing 7): located in, IDA PMID:11331580; EXP PMID:32853985; IEA
- EHD3: located in, TAS PMID:10673336
- KLF15: is active in, IBA | located in, IDA PMID:17438289; IEA
- TCP10L: located in, IDA PMID:14586771; EXP PMID:15910542; IEA
- WBP4: located in, IDA PMID:28781166; IEA
- KDM1A: is active in, IDA PMID:33980486; IBA | located in, IDA PMID:16079795; IDA PMID:19497860; EXP PMID:20389281; IEA
- TTC4: is active in, IBA | located in, IDA PMID:18320024; IDA PMID:29251827; IEA
- SH3BP1: located in, IDA PMID:22891260; IEA
- SOX10 (SRY-box transcription factor 10): is active in, IBA | located in, EXP PMID:12138193; IDA PMID:18512230; ISS; IEA
- PDCD5: is active in, IBA | located in, IDA PMID:19308289; IDA PMID:22914926; IDA PMID:24012345; IDA PMID:28051100; 1 more
- H1-0: is active in, IBA | located in, EXP PMID:18993075; IDA PMID:21383955; IEA
- NHEJ1: is active in, IDA PMID:20558749 | located in, IDA PMID:16439204; IDA PMID:16439205; IEA
- ARMC5: is active in, IDA PMID:35687106; IDA PMID:38225631 | located in, EXP PMID:39667934; IEA
- FHL1: located in, IDA PMID:21702045; IEA
- FBXO32: is active in, IBA | located in, EXP PMID:40307251; IEA
- CDC5L: located in, EXP PMID:10570151; EXP PMID:11544257; EXP PMID:18583928; IDA PMID:20176811; 10 more
- DCUN1D1: is active in, IBA | located in, EXP PMID:25349211; IMP PMID:26906416; IEA
- CUX2: is active in, IBA | located in, IDA PMID:15656993; IEA
- CAND1: is active in, IBA | located in, IDA PMID:10581176; IDA PMID:21249194; HDA (part of sperm) PMID:21630459; IEA
- TEAD1: is active in, IDA PMID:38512451 | located in, IEA
- NOP2: located in, IDA PMID:36161484; IEA
- PHF13: is active in, IBA | located in, IDA PMID:19638409; IDA PMID:23034801; IEA
- SPANXD: located in, HDA (part of sperm) PMID:21630459; IEA
- ATF3: is active in, IBA | located in, EXP PMID:12034827; NAS PMID:20102225; NAS PMID:23661758; NAS PMID:28186491; 4 more
- KDM4A (lysine demethylase 4A): is active in, IBA | located in, EXP PMID:15927959; IDA PMID:16024779; IMP PMID:21914792; IEA
- ASCL2: located in, IDA PMID:11440538; IEA
- MYBL2: is active in, IBA | located in, NAS PMID:22391450; IEA
- TALDO1: is active in, IBA | located in, HDA (part of sperm) PMID:21630459; ISS; IEA
- MOB1B: is active in, IBA | located in, IDA PMID:15067004; IEA
- RNGTT: located in, TAS PMID:9473487; IEA
- CHD7: is active in, IBA | located in, TAS PMID:17299439; IDA PMID:20453063; IEA
- POLR1G: located in, NAS PMID:23150253
- PRKDC: is active in, IBA | located in, EXP PMID:12231622; EXP PMID:14734805; EXP PMID:15262962; EXP PMID:22002106; 3 more
- PRR14 (proline rich 14): located in, EXP PMID:25906157; IEA
- ALOX15B: located in, EXP PMID:12704195; IDA PMID:12704195; IEA
- WWC1: located in, IDA PMID:16684779; IDA PMID:18190796; IEA
- TAF5: located in, IDA PMID:15637059; EXP PMID:23332750; IEA
- CLNS1A: located in, EXP PMID:18984161; IDA PMID:21081503; IEA
- PRMT3: is active in, IBA | located in, IDA PMID:39513743; IEA
- UCHL5: located in, IDA PMID:18922472; IEA
- RPP38: located in, NAS PMID:30454648
- UBP1: is active in, IBA | located in, IDA PMID:8114710; IEA
- CLU: is active in, IBA | located in, EXP PMID:12551933; IDA PMID:19137541; IDA (part of brain) PMID:25051234; IEA
- METTL22: is active in, IBA | located in, IDA PMID:23349634; IEA
- KLHDC2: is active in, IDA PMID:16964437 | located in, EXP PMID:11384994; IEA
- BPTF: located in, IDA PMID:10403843; EXP PMID:10727212; IDA PMID:14609955; NAS PMID:14609955; 3 more
- SART3: is active in, IDA PMID:32839293 | located in, IDA PMID:24526689
- RGS22: is active in, IBA | located in, IDA (part of spermatid) PMID:18703424; IDA PMID:18703424; IEA
- DGUOK: located in, HDA (part of sperm) PMID:21630459
- PCBP2: is active in, IDA PMID:31361039; IBA | located in, IDA PMID:22720776; EXP PMID:7607214; IEA
- HMGN5: located in, NAS PMID:11161810; IEA
- ATOH8 (atonal bHLH transcription factor 8): is active in, IBA | located in, IDA PMID:24463812; IEA
- ELL: located in, EXP PMID:11418481; EXP PMID:12446457; IEA
- RORC: is active in, IBA | located in, IDA PMID:19965867; EXP PMID:26160376; IEA; ISS
- PSMA6: is active in, IDA PMID:34711951; IBA | located in, EXP PMID:12181345; HDA (part of sperm) PMID:21630459; NAS PMID:32134919; NAS PMID:33019542; 3 more
- OVOL2: is active in, IBA; ISS (part of white adipocyte) PMID:36228616; ISS (part of brown adipocyte) PMID:36228616 | located in, IC PMID:19700410; ISS; IEA
- MIER3 (MIER family member 3): located in, IDA PMID:28046085; IEA
- CDK11A: is active in, IDA PMID:12082095; IDA PMID:12501247; IBA | located in, EXP PMID:12082095; EXP PMID:12501247; IDA PMID:8195233; IEA
- SP110: is active in, IBA | located in, EXP PMID:10913195; IDA PMID:25593309; TAS PMID:7693701; IEA
- RBBP4: is active in, IBA | located in, EXP PMID:10220405; EXP PMID:10866654; IDA PMID:14609955; NAS PMID:14609955; 12 more
- ELF2: is active in, IBA | located in, IC PMID:14970218; IEA
- EIF6: is active in, IBA | located in, IDA PMID:12426392; TAS PMID:9374518
- PRDM11: is active in, IBA | located in, IDA (part of lymph node) PMID:25499759; IEA
- AP5Z1: located in, IDA PMID:20613862; IEA
- TBL1X: located in, IDA PMID:18193033; IEA
- NAA15: located in, IDA PMID:12140756; IDA PMID:12145306; IEA
- PTMS: is active in, IBA | located in, TAS PMID:10854063
- STAT4: is active in, IDA PMID:7638186; IBA | located in, EXP PMID:35614130; IMP PMID:37256972; IEA
- XRCC1: is active in, IBA | located in, EXP PMID:17353262; EXP PMID:28002403; NAS PMID:33087283; IEA
- MTA1: located in, IDA PMID:21965678; IDA PMID:24413532; IDA PMID:24970816; IDA PMID:28977666; 2 more
- MBD2: located in, NAS PMID:10441743; IDA PMID:11553631; EXP PMID:12183469; IDA PMID:15701600; 6 more
- PAXX: is active in, IBA | located in, IDA PMID:25574025; EXP PMID:25670504; EXP PMID:29144403; IEA
- URGCP: located in, EXP PMID:12082552; EXP PMID:17217616; IEA
- PPP2R5D: is active in, IBA | located in, TAS PMID:8703017; IEA
- DERPC: located in, EXP PMID:12477976; IEA
- CARM1: located in, IDA PMID:15221992; EXP PMID:19843527; IEA
- MEX3D: located in, IDA PMID:14769789; IEA
- MDN1: is active in, IBA | located in, IDA PMID:27814492; IDA PMID:35355014; IEA
- UBLCP1: is active in, IBA | located in, EXP PMID:15883030; IDA PMID:21949367; EXP PMID:28539385; IEA
- PTK2: located in, IDA PMID:15855171; EXP PMID:18206965; IEA
- ACTL7A: is active in, IBA | located in, HDA (part of sperm) PMID:21630459; ISS; IEA
- CASK: located in, ISS; IEA | part of, IEA
- ATP5F1B: located in, HDA (part of sperm) PMID:21630459
- SIX1: is active in, IBA | located in, EXP PMID:10801845; IDA PMID:16670092; EXP PMID:17130831; IDA PMID:19497856; 1 more
- USP17L2: is active in, IBA | located in, IDA PMID:21239494; IEA
- DUSP1: is active in, IBA | located in, IDA PMID:7593328; ISS; IEA
- ALKBH4: located in, EXP PMID:17979886; EXP PMID:23145062; IEA
- EID2: located in, EXP PMID:14585496; TAS PMID:14612439; IEA
- RNF113A: located in, IDA PMID:29360106; EXP PMID:29361316; IEA
- ERCC2: is active in, IBA | located in, IDA PMID:20797633; EXP PMID:23352696; IDA PMID:23585563; IEA
- TRMT1L: is active in, IDA PMID:33499731; IBA
- MIER2: located in, IDA PMID:28046085; IEA
- NSRP1: located in, IDA PMID:21296756; IEA
- ZNF451: is active in, IBA | located in, EXP PMID:18656483; IDA PMID:24324267; IEA
- ELP3: is active in, IBA | located in, EXP PMID:11714725; EXP PMID:11818576; EXP PMID:22002106; EXP PMID:22854966; 1 more
- PDE4DIP: located in, IDA PMID:11374908
- MED9: located in, IDA PMID:24882805; IEA
- ANKRD2: is active in, IBA | located in, IDA PMID:21737686; IEA
- GSK3B: is active in, IBA | located in, IDA PMID:12223487; IDA PMID:14744935; IDA PMID:15448698; EXP PMID:21029237; 1 more
- ZNF766: is active in, IBA | located in, HDA (part of sperm) PMID:21630459; IEA
- TUBA3C: located in, HDA (part of sperm) PMID:21630459
- FAM124B: located in, EXP PMID:23285124; IEA
- NR6A1 (nuclear receptor subfamily 6 group A member 1): is active in, IDA PMID:26769970; IBA | located in, IMP PMID:40610405; IEA
- APOBEC3A: is active in, IBA | located in, IDA PMID:16527742; IDA PMID:21123384; IDA PMID:21835787; IEA
- GLRX2: located in, IDA PMID:11297543; IEA
- NFYB: located in, IDA PMID:11306579; IDA PMID:15243141; IDA PMID:15964792; IEA
- CEP43: located in, IDA PMID:17888034
- POU1F1 (POU class 1 homeobox 1): located in, IDA PMID:26612202; IEA
- THOC2: located in, IDA PMID:29851191; IEA
- SIPA1: located in, EXP PMID:9346962; IEA
- IMPDH2: located in, IDA PMID:14766016; IEA
- PAPOLG: is active in, IBA | located in, EXP PMID:11287430; EXP PMID:11431479; IDA PMID:11463842; IEA
- RBL2: located in, NAS PMID:23842645; IEA
- RTKN2: located in, IDA PMID:15504364
- DDX6: located in, IDA PMID:26184334; IDA PMID:28216671; IEA
- ASRGL1: located in, HDA (part of sperm) PMID:21630459
- RPS25: located in, HDA (part of sperm) PMID:21630459; IDA PMID:22720776
- RPS27: located in, IDA PMID:8407955
- PFDN2: located in, IDA PMID:16876117; IDA PMID:17936702; IEA
- ATE1: located in, IDA PMID:9858543; IEA
- YWHAG: located in, IDA PMID:31906564
- NAA50: located in, IDA PMID:25732826; IEA
- SPACDR (sperm acrosome developmental regulator): located in, HDA (part of sperm) PMID:21630459
- SRSF1: located in, HDA (part of sperm) PMID:21630459; IDA PMID:21984414; IDA PMID:24449914; IEA
- RAD18: is active in, IBA | located in, NAS PMID:10884424; IDA PMID:15632077; IDA PMID:22036607; IDA PMID:25023518; 2 more
- MAFK: is active in, IBA | located in, NAS PMID:23661758; IEA
- FOXP3: is active in, IDA (part of induced T-regulatory cell) PMID:32644293; ISS (part of CD4-positive helper T cell); IBA | located in, IDA PMID:11483607; IDA PMID:16873067; NAS PMID:16903909; IDA PMID:16920951; 8 more
- PPP2R5C: is active in, IBA | located in, IDA PMID:8703017; IEA
- BUD23: located in, EXP PMID:24086612; EXP PMID:24488492; IDA PMID:26214185; IDA PMID:34948388; 1 more
- DCLRE1C (DNA cross-link repair 1C): is active in, IBA | located in, EXP PMID:12055248; EXP PMID:15071507; IEA
- ZCCHC9: located in, EXP PMID:18721783; IEA
- NELFA (negative elongation factor complex member A): is active in, IDA PMID:11150502 | located in, IDA PMID:12612062; IEA
- TTF1: located in, NAS PMID:7597036; ISS; IEA
- NUP153: located in, EXP PMID:38129135; IEA
- TFEB: is active in, IDA PMID:23401004; IDA PMID:25720963; IDA PMID:32612235; IDA PMID:32753672; 2 more | located in, IDA PMID:19556463; NAS PMID:2115126; IDA PMID:21617040; IDA PMID:22343943; 12 more
- DSP: located in, HDA (part of sperm) PMID:21630459; IDA PMID:31595153; IEA
- SP7 (Sp7 transcription factor): is active in, IBA | located in, IDA PMID:18471237; ISS; IEA
- MYO18A: located in, NAS PMID:9918798; IEA
- BABAM1: located in, IDA PMID:19261746; IDA PMID:19261748; IDA PMID:19261749; NAS PMID:20656689; 3 more
- MTF1: is active in, IBA | located in, TAS PMID:3208749; EXP PMID:8065932; IEA
- USB1: is active in, IBA | located in, IDA PMID:22899009; IDA PMID:23022480; IEA
- PKN3: located in, TAS PMID:10441506; IEA
- MT1F: is active in, IBA | located in, IDA (part of epithelial cell of proximal tubule) PMID:8619255
- DIS3: located in, IDA PMID:20531386; IEA
- CFDP1: located in, EXP PMID:28367969; IEA
- RBM10: is active in, IBA | located in, IDA; EXP PMID:18315527; IEA | part of, IDA PMID:28091594
- EGR1: is active in, IBA | located in, IDA PMID:19057511; IDA PMID:20018936; IDA PMID:20363028; ISS; 1 more
- EIF4EBP3: located in, EXP PMID:22684010; IEA
- ERGIC2: located in, IDA PMID:17980171; IEA
- TOP2B: is active in, IBA | located in, IDA PMID:17567603; EXP PMID:19690332; IDA PMID:9049244; IDA PMID:9155056; 1 more
- RBM12: located in, IDA PMID:35622975; IDA PMID:37543364; IEA
- CSNK2A2: is active in, IBA | located in, IDA PMID:21282530; HDA (part of sperm) PMID:21630459; ISS; IEA
- PACRG: located in, HDA (part of sperm) PMID:21630459
- S100A12: located in, IDA PMID:15033494
- NEDD8: is active in, IBA | located in, TAS PMID:9353319; IEA
- PTEN: is active in, IBA | located in, IDA PMID:17218261; EXP PMID:18716620; IDA PMID:21241890; IDA (part of intestinal epithelial cell; existence overlaps establishment of epithelial cell apical/basal polarity; existence overlaps gland morphogenesis; part of intestinal gland) PMID:24862762; 1 more
- FOXM1: is active in, IBA | located in, NAS PMID:22391450; IEA
- ARNT2: is active in, IBA | located in, IDA PMID:12239177; IDA PMID:24465693; IEA
- RNF220: located in, IMP PMID:33964137; IEA
- BRWD1: is active in, IBA | located in, HDA PMID:16780588; IDA PMID:25593309; IEA
- SFR1: located in, IDA PMID:23874500; ISS; IEA
- CREB3: is active in, IBA | located in, IDA PMID:10675342; IDA PMID:16940180; EXP PMID:19779205; IDA PMID:19779205; 5 more
- MXRA8: located in, EXP PMID:23386276; IEA
- XPC: is active in, IBA | located in, EXP PMID:11279143; IDA PMID:18682493; EXP PMID:8692695; IEA
- NAMPT: located in, EXP PMID:24130902; IEA
- IPO9: located in, EXP PMID:11823430; IEA
- OLFM2: located in, IDA PMID:25298399; IEA
- USP26: is active in, IBA | located in, IDA PMID:20501646; IEA
- INTS15: is active in, IDA PMID:36920904; IDA PMID:39032490 | located in, NAS PMID:32647223; IEA
- SETDB2: is active in, IBA | located in, IDA PMID:20404330; IEA
- SUFU: is active in, IBA | located in, EXP PMID:10559945; IDA PMID:10806483; IMP PMID:28965847; IEA
- NFKBIL1: is active in, IBA; IEA | located in, IDA PMID:20829348; IEA
- MYCL (MYCL proto-oncogene, bHLH transcription factor): is active in, IBA | located in, NAS PMID:24384812; IEA
- MDH2: located in, HDA (part of sperm) PMID:21630459
- MAP1S: located in, IDA PMID:12762840; IEA
- PRR7 (proline rich 7, synaptic): is active in, IBA | located in, EXP PMID:27458189; IEA
- H2AZ2: is active in, IBA | located in, IDA PMID:16457589; HDA PMID:16791210; HDA (part of sperm) PMID:21630459; IEA
- NPAS3: is active in, IBA | located in, EXP PMID:12746393; IEA
- RPSA: is active in, IDA (part of macrophage) PMID:38114488 | located in, TAS PMID:16130169; IEA
- COPS5: located in, IDA PMID:16300740; IDA PMID:17050680; IDA PMID:20978819; EXP PMID:22609399; 2 more
- BCL3: is active in, IBA | located in, IDA PMID:16280327; IDA PMID:16306601; IDA PMID:8196632; IEA
- CBX1: located in, IDA PMID:21383955; EXP PMID:28977666; IEA
- ZNF322: is active in, IBA | located in, EXP PMID:15555580; IEA
- ZMYM2: located in, IDA PMID:32891193; IEA
- DECR1: located in, HDA (part of sperm) PMID:21630459
- DCUN1D4: is active in, IBA | located in, IDA; IMP PMID:26906416; IEA
- ALKBH1: is active in, IBA | located in, EXP PMID:22961808; IEA
- PDC (phosducin): located in, EXP PMID:10866677; IEA
- SLF1: is active in, IBA | located in, EXP PMID:25931565; ISS; IEA
- H2BC15: is active in, IBA | located in, IDA PMID:16319397; HDA (part of sperm) PMID:21630459; IEA
- PWWP3A: is active in, IBA | located in, IDA PMID:20347427; IEA
- HLF: is active in, IBA | located in, TAS PMID:1386162; NAS PMID:23661758; IDA PMID:8639829; IEA
- ZNF350 (zinc finger protein 350): located in, IDA PMID:23665872; IEA
- CDCA5: is active in, IBA | located in, ISS (existence overlaps mitotic interphase); IEA
- DHX8 (DEAH-box helicase 8): located in, EXP PMID:11991638; IDA PMID:28062851; IDA PMID:28076346; EXP PMID:28502770; 2 more
- SPEG: located in, TAS PMID:8663449; IEA
- YAP1: is active in, IDA PMID:35429439 | located in, IDA PMID:17974916; IDA PMID:18158288; IDA PMID:18280240; EXP PMID:20048001; 17 more
- TPPP: located in, IDA PMID:18028908; IEA
- NCAPD2: located in, NAS PMID:10958694; IEA
- ISCU: located in, EXP PMID:11060020; TAS PMID:16527810; IEA
- ZNF788P: located in, HDA PMID:16791210
- IRF7: is active in, IBA | located in, TAS PMID:9786932; IEA | part of, IDA PMID:22065573
- APP: located in, EXP PMID:11544248; IGI with APP, APP (part of neuron) PMID:19057576; IEA
- PALLD: located in, IDA PMID:11598191
- RPL9: located in, HDA (part of sperm) PMID:21630459
- POU3F3 (POU class 3 homeobox 3): located in, IDA PMID:31303265; IEA; ISS
- ZMAT3: located in, EXP PMID:11571644; IEA
- RGCC: is active in, IBA | located in, IDA (part of aortic smooth muscle cell) PMID:11687586; IEA
- PPM1G: located in, TAS PMID:9271424; IEA
- IPO5: is active in, IBA | located in, TAS PMID:9114010; ISS; IEA
- TDRP: is active in, IBA | located in, IDA PMID:20170638; EXP PMID:27069551; IEA
- SPDL1 (spindle apparatus coiled-coil protein 1): located in, IDA PMID:19468067; IEA
- MED18: located in, IDA PMID:24882805; IEA
- IFT38: located in, EXP PMID:15480429; IEA
- HSPA8: is active in, IBA | located in, IDA PMID:20176811
- STK3: located in, IDA PMID:21145499; IEA
- FOSL1: is active in, IBA | located in, TAS PMID:10918580; NAS PMID:23661758; NAS PMID:28186491; ISS; 1 more
- CTPS1: is active in, IDA PMID:40240600 | located in, IDA PMID:24503052; IEA
- WBP11: located in, TAS PMID:10593949; IEA
- UTF1: located in, IDA PMID:18281244; IC PMID:9748258; IEA
- UBD (ubiquitin like modifier D): is active in, IBA | located in, IDA PMID:12730673; IEA
- MYLK2: located in, IDA PMID:21556048
- PSMC2: located in, HDA (part of sperm) PMID:21630459
- CDIN1: is active in, IBA | located in, IDA PMID:31191338; IEA
- MED6: located in, TAS PMID:10024883; IDA PMID:24882805; IEA
- PARP10: is active in, IBA | located in, IDA PMID:15674325; IDA PMID:22176891; IDA PMID:23473667
- NEXMIF: is active in, IBA | located in, EXP PMID:24071057; IEA
- PIK3C2A: located in, EXP PMID:11606566; IEA
- PSMC3: located in, HDA (part of sperm) PMID:21630459; IDA PMID:2194290; IEA
- SMG7: located in, IDA PMID:14636577; IEA
- KRT5: located in, HDA (part of sperm) PMID:21630459
- TCF7: located in, IDA PMID:18579517; IEA
- PPIB: located in, HDA (part of sperm) PMID:21630459
- ELK1: is active in, IBA | located in, IC PMID:14970218; IDA PMID:20018936; IEA
- RSRP1: located in, IDA PMID:34042961; IEA
- CDKN1B: is active in, IBA | located in, IDA PMID:11800646; IDA PMID:12093740; IEA
- ZNF689: located in, IDA PMID:33468658; IEA | is active in, IBA
- DEPDC1 (DEP domain containing 1): is active in, IBA | located in, IDA PMID:20587513; IEA
- RPLP0: located in, IDA PMID:19188445; IDA PMID:22720776; IEA
- KLF6 (KLF transcription factor 6): is active in, IBA | located in, TAS PMID:9689109; IEA
- NOX4: located in, IDA PMID:16324151; EXP PMID:23393389; IDA PMID:23393389; IEA; 1 more
- SNRPE: located in, EXP PMID:11574479; EXP PMID:11991638; NAS PMID:21113136; IDA PMID:23246290; 7 more
- SFMBT2: is active in, IBA | located in, IDA PMID:23385818; IEA
- RAD54L: is active in, IBA | located in, TAS PMID:8805304; IEA
- ASB10: located in, IDA PMID:22156576; IEA
- PDCD6: located in, IDA PMID:11278427; IDA PMID:16957052; IDA PMID:17045351; IDA PMID:17196169; 3 more
- CEBPE (CCAAT enhancer binding protein epsilon): is active in, IBA | located in, IDA PMID:11313242; NAS PMID:23661758; EXP PMID:26019275; NAS PMID:28186491; 1 more
- DDX1: located in, IDA PMID:19058135; NAS PMID:21311021; IDA PMID:24608264; IEA

GO term: nucleus
A membrane-bounded organelle of eukaryotic cells in which chromosomes are housed and replicated. In most cells, the nucleus contains all of the cell's chromosomes except the organellar chromosomes, and is the site of RNA synthesis and processing. In some species, or in specialized cell types, RNA metabolism or DNA replication may be absent.
Identifier: GO:0005634
Synonyms: cell nucleus
Parent terms: is a intracellular membrane-bounded organelle
Child terms with annotated genes: nuclear envelope (464); nuclear microtubule (1); nuclear lumen (4327); nuclear inclusion body (12); germ cell nucleus (33); megasporocyte nucleus (2); pronucleus (16); nuclear protein-containing complex (1490)
